# CYP1B1

Organism: Homo sapiens
Source: Harmonizome dataset Pathway Commons Protein-Protein Interactions
Set type: interacting protein
Association: protein-protein associations from low-throughput or high-throughput protein-protein interaction data
Measurement: association by data aggregation

cytochrome P450, family 1, subfamily B, polypeptide 1. This gene encodes a member of the cytochrome P450 superfamily of enzymes. The cytochrome P450 proteins are monooxygenases which catalyze many reactions involved in drug metabolism and synthesis of cholesterol, steroids and other lipids. The enzyme encoded by this gene localizes to the endoplasmic reticulum and metabolizes procarcinogens such as polycyclic aromatic hydrocarbons and 17beta-estradiol. Mutations in this gene have been associated with primary congenital glaucoma; therefore it is thought that the enzyme also metabolizes a signaling molecule involved in eye development, possibly a steroid. [provided by RefSeq, Jul 2008] (NCBI Entrez Gene Database, 1545)

Genes (3):
- UBC (ubiquitin C)
- HNF4A (hepatocyte nuclear factor 4 alpha)
- SAE1 (SUMO1 activating enzyme subunit 1)

Link: http://www.ncbi.nlm.nih.gov/gene/1545
